PMC2772137__F4
Homo sapiens, Harmonizome dataset PFOCR Pathway Figure Associations 2024

Temporal Profiling of Rat Transcriptomes in Retinol-Replenished Vitamin A-Deficient Testis (Pathway Figure Optical Character Recognition, )

Study: PMC2772137
Link: https://pfocr.wikipathways.org/figures/PMC2772137__F4.html
Set type: pathway
Association: protein-pathway associations extracted from figures in published literature
Measurement: association by literature curation

Genes (7):
FDFT1, HSD3B1, FDPS, ACAT2, CYP17A1, ACAT1, HMGCS1
